response to muramyl dipeptide
Bos taurus, Gene Ontology annotations

Any process that results in a change in state or activity of an organism (in terms of movement, secretion, enzyme production, gene expression, etc.) as a result of a muramyl dipeptide stimulus. Muramyl dipeptide is derived from peptidoglycan.

Identifier: GO:0032495
Parent terms: is a response to nitrogen compound; is a response to oxygen-containing compound
Child terms with annotated genes: detection of muramyl dipeptide (1); cellular response to muramyl dipeptide (10)
Aspect: biological process
Evidence codes: IBA biological aspect of ancestor; IDA direct assay; IEA electronic annotation; ISS sequence or structural similarity

Genes annotated directly (2):
- NAGK (N-acetylglucosamine kinase): involved in, ISS
- NOD2 (nucleotide binding oligomerization domain containing 2): involved in, IDA PMID:19306993; IBA; IEA

Genes annotated directly: involved in, IEA (5):
JAG1, INAVA, TNFAIP3, ERBIN, NOTCH1

Further genes annotated to more specific terms (9):
- PTPN22 (protein tyrosine phosphatase non-receptor type 22)
- ARHGEF2 (Rho/Rac guanine nucleotide exchange factor 2)
- NOD1 (nucleotide binding oligomerization domain containing 1)
- CHMP5 (charged multivesicular body protein 5)
- RIPK2 (receptor interacting serine/threonine kinase 2)
- VIM (vimentin)
- LDOC1 (LDOC1, regulator of NFKB signaling)
- IRF5 (interferon regulatory factor 5)
- TRIM41 (tripartite motif containing 41)
